Disease: stomach cancer
Species: Mus musculus
Database: Alliance of Genome Resources disease annotations
Description: A gastrointestinal system cancer that is located in the stomach.
Identifier: DOID:10534
Synonyms: cancer of stomach; gastric cancer; gastric cancers; stomach cancers
Parent terms: is a gastrointestinal system cancer; is a Stomach Neoplasms
Child terms with annotated genes: diffuse gastric cancer (2); cardia cancer (3); stomach carcinoma (87)
Evidence codes: IEA electronic annotation; TAS traceable author statement

Associated genes (218):
- Abl1: marker via orthology, IEA based on ABL1 (Hsa)
- Ace: implicated via orthology, IEA based on ACE (Hsa)
- Acvr1b (activin A receptor, type 1B): implicated via orthology, IEA based on ACVR1B (Hsa) | marker via orthology, IEA based on ACVR1B (Hsa)
- Ada: marker via orthology, IEA based on ADA (Hsa)
- Adar: marker via orthology, IEA based on ADAR (Hsa)
- Adgrb1: marker via orthology, IEA based on ADGRB1 (Hsa)
- Adm: marker via orthology, IEA based on ADM (Hsa)
- Akr1b1: marker via orthology, IEA based on AKR1B1 (Hsa)
- Anxa1: marker via orthology, IEA based on Anxa1 (Rno)
- Apc: implicated via orthology, IEA based on APC (Hsa)
- Arid1a: marker via orthology, IEA based on ARID1A (Hsa) | implicated via orthology, IEA based on ARID1A (Hsa)
- Arpc1b (actin related protein 2/3 complex, subunit 1B): marker via orthology, IEA based on ARPC1B (Hsa)
- Aspm: marker via orthology, IEA based on ASPM (Hsa)
- Atm: marker via orthology, IEA based on ATM (Hsa)
- Atp4a: marker via orthology, IEA based on ATP4A (Hsa)
- Atp4b (ATPase, H+/K+ exchanging, beta polypeptide): implicated via orthology, IEA based on ATP4B (Hsa)
- Bambi: marker via orthology, IEA based on BAMBI (Hsa)
- Barhl2: marker via orthology, IEA based on BARHL2 (Hsa)
- Bax (BCL2-associated X protein): marker via orthology, IEA based on BAX (Hsa)
- Bcl2: marker via orthology, IEA based on BCL2 (Hsa)
- Bcl2l1: marker via orthology, IEA based on BCL2L1 (Hsa)
- Bcor: implicated via orthology, IEA based on BCOR (Hsa)
- Bgn: marker via orthology, IEA based on BGN (Hsa)
- Brca1: implicated via orthology, IEA based on BRCA1 (Hsa) | marker via orthology, IEA based on BRCA1 (Hsa)
- Bst2: marker via orthology, IEA based on BST2 (Hsa)
- Calr: marker via orthology, IEA based on CALR (Hsa)
- Capn9: implicated via orthology, IEA based on CAPN9 (Hsa)
- Casp3: marker via orthology, IEA based on CASP3 (Hsa) | implicated via orthology, IEA based on CASP3 (Hsa)
- Casp9: marker via orthology, IEA based on CASP9 (Hsa)
- Cbx7: marker via orthology, IEA based on CBX7 (Hsa)
- Ccl5: marker via orthology, IEA based on CCL5 (Hsa)
- Ccn3 (cellular communication network factor 3): marker via orthology, IEA based on CCN3 (Hsa)
- Ccnd2: marker via orthology, IEA based on CCND2 (Hsa)
- Cd1d1: marker via orthology, IEA based on CD1D (Hsa)
- Cd1d2: marker via orthology, IEA based on CD1D (Hsa)
- Cd274: marker via orthology, IEA based on CD274 (Hsa)
- Cd8a: marker via orthology, IEA based on CD8A (Hsa)
- Cda: marker via orthology, IEA based on CDA (Hsa)
- Cdh1: implicated via orthology, IEA based on CDH1 (Hsa)
- Cdk12: marker via orthology, IEA based on CDK12 (Hsa)
- Ces1a: marker via orthology, IEA based on CES1 (Hsa)
- Ces1b: marker via orthology, IEA based on CES1 (Hsa)
- Ces1c: marker via orthology, IEA based on CES1 (Hsa)
- Ces1d: marker via orthology, IEA based on CES1 (Hsa)
- Ces1e: marker via orthology, IEA based on CES1 (Hsa)
- Ces1f: marker via orthology, IEA based on CES1 (Hsa)
- Ces1g: marker via orthology, IEA based on CES1 (Hsa)
- Ces1h: marker via orthology, IEA based on CES1 (Hsa)
- Chrna3: implicated via orthology, IEA based on CHRNA3 (Hsa)
- Col6a3: marker via orthology, IEA based on COL6A3 (Hsa)
- Csf1r: marker via orthology, IEA based on CSF1R (Hsa)
- Ctnnb1: marker via orthology, IEA based on CTNNB1 (Hsa)
- Cux1: marker via orthology, IEA based on CUX1 (Hsa)
- Cxcr4: marker via orthology, IEA based on CXCR4 (Hsa)
- Cyp1a1: implicated via orthology, IEA based on CYP1A1 (Hsa)
- Cyp2e1: implicated via orthology, IEA based on CYP2E1 (Hsa)
- Cys1: marker via orthology, IEA based on CYS1 (Hsa)
- Dab2ip: implicated via orthology, IEA based on DAB2IP (Hsa) | marker via orthology, IEA based on DAB2IP (Hsa)
- Daxx: marker via orthology, IEA based on DAXX (Hsa)
- Ddr2: implicated via orthology, IEA based on DDR2 (Hsa)
- Dicer1: marker via orthology, IEA based on DICER1 (Hsa)
- Dnmt3a: implicated via orthology, IEA based on DNMT3A (Hsa)
- Dock6: marker via orthology, IEA based on DOCK6 (Hsa)
- Eef1e1: marker via orthology, IEA based on EEF1E1 (Hsa)
- Eef2 (eukaryotic translation elongation factor 2): implicated via orthology, IEA based on EEF2 (Hsa) | marker via orthology, IEA based on EEF2 (Hsa)
- Efnb1: marker via orthology, IEA based on EFNB1 (Hsa)
- Efnb2: marker via orthology, IEA based on EFNB2 (Hsa)
- Emx2 (empty spiracles homeobox 2): implicated via orthology, IEA based on EMX2 (Hsa)
- Enah: implicated via orthology, IEA based on ENAH (Hsa)
- Ephb1: marker via orthology, IEA based on EPHB1 (Hsa)
- Erbb2: implicated via orthology, IEA based on ERBB2 (Hsa)
- Ercc1 (excision repair cross-complementing rodent repair deficiency, complementation group 1): implicated via orthology, IEA based on ERCC1 (Hsa) | marker via orthology, IEA based on ERCC1 (Hsa)
- Ercc2: implicated via orthology, IEA based on ERCC2 (Hsa)
- Ercc5: implicated via orthology, IEA based on ERCC5 (Hsa)
- Ercc6: implicated via orthology, IEA based on ERCC6 (Hsa)
- Exosc3: marker via orthology, IEA based on EXOSC3 (Hsa)
- Ezh2: implicated via orthology, IEA based on EZH2 (Hsa) | marker via orthology, IEA based on EZH2 (Hsa)
- Fbxo11: marker via orthology, IEA based on FBXO11 (Hsa)
- Fgfr2: implicated via orthology, IEA based on FGFR2 (Hsa) | marker via orthology, IEA based on FGFR2 (Hsa)
- Fgfr4: implicated via orthology, IEA based on FGFR4 (Hsa)
- Fosl1: implicated via orthology, IEA based on FOSL1 (Hsa)
- Foxa1: marker via orthology, IEA based on FOXA1 (Hsa) | implicated via orthology, IEA based on FOXA1 (Hsa)
- Foxm1: marker via orthology, IEA based on FOXM1 (Hsa)
- Fubp1: marker via orthology, IEA based on FUBP1 (Hsa)
- Gast: implicated via orthology, IEA based on GAST (Hsa)
- Gda: marker via orthology, IEA based on GDA (Hsa)
- Gldc: marker via orthology, IEA based on GLDC (Hsa)
- Gpx1: implicated via orthology, IEA based on GPX1 (Hsa)
- Gpx3: implicated via orthology, IEA based on GPX3 (Hsa)
- Gse1: marker via orthology, IEA based on GSE1 (Hsa) | implicated via orthology, IEA based on GSE1 (Hsa)
- Gstm1: implicated via orthology, IEA based on GSTM1 (Hsa)
- Gstm2 (glutathione S-transferase, mu 2): implicated via orthology, IEA based on GSTM1 (Hsa)
- Gstm3: implicated via orthology, IEA based on GSTM1 (Hsa)
- Gstm6 (glutathione S-transferase, mu 6): implicated via orthology, IEA based on GSTM1 (Hsa)
- Gstt1: implicated via orthology, IEA based on GSTT1 (Hsa)
- H2-Aa: implicated via orthology, IEA based on HLA-DQA1 (Hsa)
- Hdac2: marker via orthology, IEA based on HDAC2 (Hsa) | implicated via orthology, IEA based on HDAC2 (Hsa)
- Hlf: marker via orthology, IEA based on HLF (Hsa)
- Htra1: marker via orthology, IEA based on HTRA1 (Hsa)
- Htra2 (HtrA serine peptidase 2): marker via orthology, IEA based on HTRA2 (Hsa)
- Idh2: marker via orthology, IEA based on IDH2 (Hsa)
- Igfbp3: marker via orthology, IEA based on IGFBP3 (Hsa)
- Il10: implicated via orthology, IEA based on IL10 (Hsa)
- Il1b: marker via orthology, IEA based on IL1B (Hsa) | implicated via orthology, IEA based on IL1B (Hsa)
- Il1rn: implicated via orthology, IEA based on IL1RN (Hsa)
- Il5: implicated via orthology, IEA based on IL5 (Hsa)
- Il6 (interleukin 6): marker via orthology, IEA based on IL6 (Hsa)
- Il6ra: implicated via orthology, IEA based on IL6R (Hsa)
- Il6st: implicated, TAS (Il6st<tm1Ern>) PMID:14699500
- Il7r: implicated via orthology, IEA based on IL7R (Hsa)
- Irf1: implicated via orthology, IEA based on IRF1 (Hsa)
- Jak1: implicated via orthology, IEA based on JAK1 (Hsa)
- Jak2: marker via orthology, IEA based on JAK2 (Hsa) | implicated via orthology, IEA based on JAK2 (Hsa)
- Kcna5: marker via orthology, IEA based on KCNA5 (Hsa)
- Kdm4b: implicated via orthology, IEA based on KDM4B (Hsa)
- Kdm5c: marker via orthology, IEA based on KDM5C (Hsa)
- Kdm6a: implicated via orthology, IEA based on KDM6A (Hsa)
- Kdr: implicated via orthology, IEA based on KDR (Hsa)
- Kif18a: marker via orthology, IEA based on KIF18A (Hsa)
- Klf6: implicated via orthology, IEA based on KLF6 (Hsa)
- Kmt2c: implicated via orthology, IEA based on KMT2C (Hsa)
- Kmt2d: marker via orthology, IEA based on KMT2D (Hsa)
- Kras: implicated via orthology, IEA based on KRAS (Hsa)
- Lrp1b (low density lipoprotein-related protein 1B): implicated via orthology, IEA based on LRP1B (Hsa)
- Lrrn1: marker via orthology, IEA based on LRRN1 (Hsa)
- Lztr1: marker via orthology, IEA based on LZTR1 (Hsa)
- Map3k1: implicated via orthology, IEA based on MAP3K1 (Hsa)
- Map3k8: implicated via orthology, IEA based on MAP3K8 (Hsa)
- Map4k4: marker via orthology, IEA based on MAP4K4 (Hsa)
- Mcl1: marker via orthology, IEA based on MCL1 (Hsa)
- Mir125a: marker via orthology, IEA based on MIR125A (Hsa)
- Mir146: marker via orthology, IEA based on MIR146A (Hsa)
- Mir148b (microRNA 148b): marker via orthology, IEA based on MIR148B (Hsa)
- Mir152: marker via orthology, IEA based on MIR152 (Hsa)
- Mir155: marker via orthology, IEA based on MIR155 (Hsa)
- Mir193b: marker via orthology, IEA based on MIR193B (Hsa)
- Mir196a-1: marker via orthology, IEA based on MIR196A1 (Hsa)
- Mir206: implicated via orthology, IEA based on MIR206 (Hsa) | marker via orthology, IEA based on MIR206 (Hsa)
- Mir221: marker via orthology, IEA based on MIR221 (Hsa)
- Mir222: marker via orthology, IEA based on MIR222 (Hsa)
- Mir223: marker via orthology, IEA based on MIR223 (Hsa)
- Mir27b: marker via orthology, IEA based on MIR27B (Hsa) | implicated via orthology, IEA based on MIR27B (Hsa)
- Mir30a: marker via orthology, IEA based on MIR30A (Hsa)
- Mir31: marker via orthology, IEA based on MIR31 (Hsa)
- Mir335: marker via orthology, IEA based on MIR335 (Hsa)
- Mir375: marker via orthology, IEA based on MIR375 (Hsa)
- Mir494: marker via orthology, IEA based on MIR494 (Hsa)
- Mki67: marker via orthology, IEA based on MKI67 (Hsa)
- Mmp9 (matrix metallopeptidase 9): marker via orthology, IEA based on MMP9 (Hsa)
- mt-Co2: marker via orthology, IEA based on MT-CO2 (Hsa)
- Mthfr: implicated via orthology, IEA based on MTHFR (Hsa)
- Mutyh: implicated via orthology, IEA based on MUTYH (Hsa)
- Nbea: marker via orthology, IEA based on NBEA (Hsa)
- Ncoa2: marker via orthology, IEA based on NCOA2 (Hsa)
- Ndc80: marker via orthology, IEA based on NDC80 (Hsa)
- Nfkb1: marker via orthology, IEA based on NFKB1 (Hsa)
- Nuf2: marker via orthology, IEA based on NUF2 (Hsa)
- Parp1: marker via orthology, IEA based on PARP1 (Hsa)
- Pcna: marker via orthology, IEA based on PCNA (Hsa)
- Pdcd1: marker via orthology, IEA based on PDCD1 (Hsa)
- Pik3ca: implicated via orthology, IEA based on PIK3CA (Hsa) | marker via orthology, IEA based on PIK3CA (Hsa)
- Pofut4 (protein O-fucosyltransferase 4): implicated via orthology, IEA based on POFUT4 (Hsa) | marker via orthology, IEA based on POFUT4 (Hsa)
- Pot1a: marker via orthology, IEA based on POT1 (Hsa)
- Pot1b (protection of telomeres 1B): marker via orthology, IEA based on POT1 (Hsa)
- Ppp1r14a: marker via orthology, IEA based on PPP1R14A (Hsa)
- Ptch1: implicated via orthology, IEA based on PTCH1 (Hsa) | marker via orthology, IEA based on PTCH1 (Hsa)
- Pten: marker via orthology, IEA based on PTEN (Hsa)
- Ptpn11: implicated via orthology, IEA based on PTPN11 (Hsa)
- Rac1: marker via orthology, IEA based on RAC1 (Hsa)
- Rgn: marker via orthology, IEA based on RGN (Hsa)
- Rictor: marker via orthology, IEA based on RICTOR (Hsa)
- Rnf43: marker via orthology, IEA based on RNF43 (Hsa)
- Runx1: marker via orthology, IEA based on RUNX1 (Hsa)
- Runx3: marker via orthology, IEA based on RUNX3 (Hsa)
- Setd2: marker via orthology, IEA based on SETD2 (Hsa)
- Sgce: marker via orthology, IEA based on SGCE (Hsa)
- Shh: marker via orthology, IEA based on SHH (Hsa)
- Slc7a5: marker via orthology, IEA based on SLC7A5 (Hsa)
- Smo: marker via orthology, IEA based on SMO (Hsa)
- Sod2: implicated via orthology, IEA based on SOD2 (Hsa)
- Spop: marker via orthology, IEA based on SPOP (Hsa)
- Spopfm2: marker via orthology, IEA based on SPOP (Hsa)
- Spopfm3: marker via orthology, IEA based on SPOP (Hsa)
- Src: marker via orthology, IEA based on SRC (Hsa)
- Srsf1 (serine and arginine-rich splicing factor 1): marker via orthology, IEA based on SRSF1 (Hsa)
- Stat3: marker via orthology, IEA based on STAT3 (Hsa)
- Stim1: marker via orthology, IEA based on STIM1 (Hsa)
- Sult1a1: implicated via orthology, IEA based on SULT1A1 (Hsa)
- Syt13: marker via orthology, IEA based on SYT13 (Hsa)
- Tbx3: marker via orthology, IEA based on TBX3 (Hsa)
- Tdpoz1: marker via orthology, IEA based on SPOP (Hsa)
- Tdpoz2: marker via orthology, IEA based on SPOP (Hsa)
- Tdpoz3: marker via orthology, IEA based on SPOP (Hsa)
- Tdpoz4: marker via orthology, IEA based on SPOP (Hsa)
- Tdpoz5: marker via orthology, IEA based on SPOP (Hsa)
- Tdpoz6: marker via orthology, IEA based on SPOP (Hsa)
- Tdpoz8: marker via orthology, IEA based on SPOP (Hsa)
- Tdpoz9: marker via orthology, IEA based on SPOP (Hsa)
- Tep1: implicated via orthology, IEA based on TEP1 (Hsa)
- Terf1: marker via orthology, IEA based on TERF1 (Hsa)
- Tert: marker via orthology, IEA based on TERT (Hsa)
- Tes: marker via orthology, IEA based on TES (Hsa)
- Tesl1: marker via orthology, IEA based on TES (Hsa)
- Tet2 (tet methylcytosine dioxygenase 2): implicated via orthology, IEA based on TET2 (Hsa) | marker via orthology, IEA based on TET2 (Hsa)
- Tff1: implicated, TAS (Tff1<tm1Mrio>) PMID:12768581
- Tlr2: implicated via orthology, IEA based on TLR2 (Hsa)
- Tlr4: implicated via orthology, IEA based on TLR4 (Hsa)
- Tmem260: implicated via orthology, IEA based on TMEM260 (Hsa)
- Tnfrsf11a: marker via orthology, IEA based on TNFRSF11A (Hsa)
- Trp53: implicated via orthology, IEA based on TP53 (Hsa)
- Trp73: marker via orthology, IEA based on TP73 (Hsa)
- Trpc1 (transient receptor potential cation channel, subfamily C, member 1): marker via orthology, IEA based on TRPC1 (Hsa)
- Ttr: marker via orthology, IEA based on TTR (Hsa)
- Txnip: marker via orthology, IEA based on Txnip (Rno)
- Ubr5: marker via orthology, IEA based on UBR5 (Hsa)
- Xpo1: marker via orthology, IEA based on XPO1 (Hsa)
- Xrcc1: implicated via orthology, IEA based on XRCC1 (Hsa)
- Zfp91: implicated via orthology, IEA based on ZFP91 (Hsa)

Further genes annotated to more specific terms (57):
Abca13, Alb, Alx4, Amigo2, Apoc1, Apoc3, Atp6v1c1, Azgp1, Bcl2l10, Birc5, Cat, Cblb, Cd44, Cdkn1a, Dnmt3b, Erbb3, Erbb4, Gli1, Gpx4, Grb7, Hnrnpa0, Itgb1, Itgb2, Itgb2l, Itgb3,
Itgb5, Itgb6, Itgb7, Kdm4a, Kdm4c, Kdm5a, Letmd1, Map2k4, Mapk14, Mdc1, Mir20a, Mmp1a, Mmp1b, Mmp2, Mre11a, Plce1, Pmepa1, Pole, Ptpn13, Ptpra, Ptprz1, Rnaset2a, Rnaset2b, Rtel1, Slc3a2,
Sparc, Spint1, Stat1, Stat5a, Stat5b, Stat6, Tnfaip3
